Organism: Xenopus tropicalis
Source: Gene Ontology annotations
Aspect: biological process
Evidence codes: IBA biological aspect of ancestor; IEA electronic annotation; IMP mutant phenotype; ISS sequence or structural similarity

Genes annotated directly (8):
- ift70a (intraflagellar transport 70a): acts upstream of or within, IMP PMID:34548398
- ift172 (intraflagellar transport 172): acts upstream of or within, IMP PMID:34548398
- dlg5 (discs large homolog 5): acts upstream of or within, IMP PMID:32631816
- sulf1 (sulfatase 1): acts upstream of or within, IEA
- tcf21 (transcription factor 21): acts upstream of or within, ISS
- ift80 (intraflagellar transport 80): acts upstream of or within, IMP PMID:34548398
- sulf2 (sulfatase 2): acts upstream of or within, IEA
- tfap2b (transcription factor AP-2 beta): acts upstream of or within, ISS

Genes annotated directly: involved in, IBA (5):
- cep290 (centrosomal protein 290)
- greb1l (GREB1 like retinoic acid receptor coactivator)
- ift88 (intraflagellar transport 88)
- nphp3 (nephronophthisis 3 (adolescent))
- tfap2a (transcription factor AP-2 alpha)

Further genes annotated to more specific terms (27):
gdf6, cirbp, LOC100495290, nup85, ndrg1, sall1, mecr, bmp7, col18a1, wnt11, osr2, kif26b, osr1, myo1e, cpeb3, sox7, foxc1, dnajc15, hey1, triap1, zfp36l2, irx1, ptpro, zmym2, wt1,
srgap2, irx3

GO term: kidney development
The process whose specific outcome is the progression of the kidney over time, from its formation to the mature structure. The kidney is an organ that filters the blood and/or excretes the end products of body metabolism in the form of urine.
Identifier: GO:0001822
Parent terms: is a animal organ development; part of renal system development
Child terms with annotated genes: metanephros development (5); mesonephros development (3); pronephros development (17); kidney morphogenesis (6); cell differentiation involved in kidney development (5); kidney vasculature development (1); nephron development (15); collecting duct development (1); kidney epithelium development (11); kidney mesenchyme development (1)
